# JUN (Jun proto-oncogene, AP-1 transcription factor subunit)

Organism: Homo sapiens
Source: ChEA3 tissue library, upper GI
Content: genes co-expressed with the factor in samples of this tissue

Co-expressed genes (300):
EGR1, FOSB, FOXP4, NR4A1, TRIM50, AC234582.2, RNF5P1, ATP4A, CCKAR, MTND4P20, ATP4B, COL27A1, HMX3, HMGCS2, UNC5CL, MTCYBP16, UGT2A3, LYZ, VSIG2, AC016708.2, TBC1D3E, KIF12, SULT1C2, DUSP1, MTCO1P40,
ATF3, UGT2B15, GCG, FOS, HPN, TSPAN8, CBLIF, CAPZA3, RPS16P9, CARNS1, MUC6, GATA6, LENG8, IL33, CLDN18, SLC28A2, SLC60A1, MYRF, MKRN4P, VSIG1, RP11-958N24.2, AC234582.1, ANXA10, C9orf152, IER2,
CREB3L1, SLC38A11, GATA5, FMOD, GATM, SLC4A4, NSUN5P1, APLNR, ZFP36L2, ADGRA2, BRD2, NFKBIZ, CHGA, MUC5B, PRDM16, RGL3, SERPINA4, CLIC6, MTND4P12, HTR1B, KCNJ16, DAPK1, MOGAT2, MYO15B, PARP4P1,
BTNL3, ADH1C, HNRNPA1P65, TAS2R6P, ZFP36, IHH, SCP2, CTSE, TMC4, ESRRG, VILL, HPGD, ACNATP, FAM13A, HID1, WDR6, MECOM, SLC39A5, SELENOP, ENPP7, DUSP8P1, FOXA3, ISX, GPR119, RP11-231C14.4,
ZMIZ2, MEP1A, KCNK16, C16orf89, RP11-40A7.2, SPDEF, PDX1, DMBT1, SI, CDHR5, SOX9, LRIG1, REC8, PLAGL1, CTD-2005D20.1, JUND, COL6A1, RPL36AP15, HSPA1B, TMEM97, MUC3A, ERN2, LGR5, ID4, FNDC1,
COL3A1, PI4KAP1, RP11-589F5.4, FOXQ1, BX842568.2, PFKL, A4GNT, GIP, ZFPM1, FUT1, CYSTM1, NRK, KCTD12, HNF1A, PNMA6B, MYO1A, AQP12B, GADD45B, CAMK2D, CLCA1, GPRC5C, MEIS3P2, MTCYBP22, TMEM238L, SIDT2,
RNF128, MTND4P24, MUC5AC, SAT1, SERTAD1, ALDH1A1, HIF3A, RAB17, NKX6-3, TBC1D3C, RBP2, FAM90A4P, OR6L2P, GLRA4, GPRC5B, GATA4, ADCY6, RP1-241P17.4, FNDC3A, SLC12A2, AQP12A, CLDN2, TMEM63A, FAM43B, APOA4,
NR4A2, TMEM82, SLC15A1, KCNQ1, MGRN1, COL1A2, SIK2, GCNT1, CFTR, DENND2D, CDH17, ZFP36L1, CCKBR, TXNIP, MTCYBP18, SLC17A9, CTDSP1, OTC, ATXN7L3B, ATP1B1, SRSF7, SLC9A2, APOC3, GOLM1, MMD2,
FNTA, ADAMTS1, TENT5A, CTAGE11P, FAM166AP3, CAPN13, CHORDC1, PLEKHH1, MAMDC4, HABP2, SST, IGFBP5, NFIA, ELAPOR1, IL3RA, AGR2, JUNB, MMP15, CENPVL3, RHOB, FCGRT, BTG2, FEV, FAM106C, CAPN6,
SLC9A4, ABCC3, FLRT3, SRRM2, ERICH4, CDC42EP1, KLF2, VEGFA, UGT8, EPS8L3, ENOSF1, TRIM2, SLC6A19, SCARB2, MTCO1P25, PRKN, CICP8, GJB1, EPHB3, RP4-785G19.2, OTOF, CKB, GALNT8, FUT9, LMO4,
EMILIN1, STARD10, NHERF4, GSTA1, CKMT2, KB-1269D1.8, DGKD, AC005776.1, KLF4, ALAD, RASL11B, RPL3P2, PROM1, RP11-478C6.6, NPIPB5, ME3, DNM2, CD164, ALDOB, RORC, PIK3C2G, BMPR1A, GPA33, ARSD, GPATCH8,
SH3BGRL2, ZIM2, TMEM42, RHOU, TRA2B, RFPL3S, ETNK1, PNPLA7, ANGPTL2, HNF4A, MIR1199, ERBB3, PPP1R15A, SMPD3, ELF3, RP11-422P24.9, ATP8A2P1, MAGED1, HSPE1P27, MAFB, MBTD1, CCNT2, RP4-799P18.5, C2orf69, ST6GALNAC1
